# RFX4 (regulatory factor X4)

Organism: Homo sapiens
Source: ChEA3 tissue library, endocrine glands
Content: genes co-expressed with the factor in samples of this tissue

Co-expressed genes (300):
SYNJ2BP-COX16 RP11-69H7.2 TPTE2P2 SERHL2 BMS1P1 DET1 ZNF596 RXYLT1 IL21R RPL23AP87 CHFR NINJ2 RP11-403I13.9 CD38 RSPH10B RP11-553K23.2 TMEM209 PFN1P4 BCLAF3 GLUD1P2 ATP8A2P1 RP11-746M1.2 MBL1P RPSAP65 OR7E101P
ATXN3L TUBA3C RP3-449O17.1 RP11-220D10.1 CYP4A26P RP11-408E5.4 LY6L RP11-645C24.4 RBMY1A1 OR6M3P OR5AK2 SNX29P2 RP11-368M16.7 RPL10AP1 RSPH10B2 RP11-131M6.1 TUBA3D ADAM5 RP11-96L14.8 AC023491.2 PPP1R2P2 CDR1 RP11-451G4.2 C16orf82 AKAP4
ANKRD40 KRTAP9-6 RP11-402G3.3 OR10R3P RNASE11 CXorf51B ADAM7 ENPP7P3 RP11-322N21.2 PPP1R2B AC096579.13 CCDC179 SLC25A24P1 FLJ42102 RP11-794P6.2 TP53TG3 TMEM231 TRGV2 RNY4P13 DEFB109A RP11-249L12.1 NBPF5P ANKRD62P1 HSFY2 RP5-937E21.8
RP1-172N19.1 BP-2171C21.2 RP11-402G3.5 UGT2B17 MRLN DEFB109B RP11-23J9.6 MRPL35P3 AC009120.3 RP5-905H7.10 H3-4 GS1-600G8.4 RP11-303G3.6 RP11-382B18.5 PPP1R2P1 DDN FAM236A DEFB109D FTCDNL1 RP11-84A14.6 BMS1P21 TMEM191A CTD-2547E10.6 CALML3 PARP4P3
XX-FW81066F1.2 RP11-369J21.13 TRBV27 XXBAC-BPG32J3.20 TPTE2P1 BMS1P3 RP11-403I13.4 RP11-343C2.7 ZNF705A SAA2-SAA4 CLDN34 CAPN3 IDI2 ANTXRLP1 BMS1P7 TMEM202 FRG2KP CTD-2313N18.7 TDH AC068137.13 IL21 CATSPERZ RP11-495P10.10 PGBD4P3 NBPF4
CD99P1 IFITM4P TTC4P1 RP3-465N24.5 RP11-104H15.12 OFD1P6Y ADAD2 TEX12 RPSAP41 TSSK1B RP11-157L3.6 ENPP7P4 CTD-2285G11.1 DNAJB8 ZNF705EP RP11-73B2.6 AC098826.5 ENPP7P1 AC063976.7 FTH1P2 TEX21P RP11-551L14.8 PRB3 IFNG RNF2P1
RP11-672F9.1 MCHR2 RP11-23J9.7 AL450992.6 GRIP2 SMCP OR10R2 SLC25A51P1 OR10G2 PPP1R2 RPS21P4 HCG27 ANTXRL GREP1 SPINK7 RP11-322E11.6 PRSS51 TRGV4 RP11-262H14.11 PFN1P6 RPL23AP1 CDIPTOSP TRGV3 AP005242.1 SUZ12P1
TRPC5OS RP11-508N22.9 OR6E1P IQCF4P CYP4F25P MED28P7 RP11-141C7.5 GUCY2C MT1X RP11-702H23.2 CH17-472G23.1 ACOT6 RP11-506K19.1 RNASEH1 CLEC12B DEFB131A RP11-55J15.2 AC005779.2 MMP12 RP11-123K3.4 RP11-206L10.8 RP11-213G2.1 AC010547.9 RP11-204M4.2 OR6F1
GS1-259H13.13 SYNM RP11-265D19.6 RP11-403F21.4 RP11-96A1.4 MIPEPP3 RP11-307F22.2 CYP3A4 TRAJ54 BMS1P4 RP11-266K4.1 RP11-756A22.7 AC090958.5 IQCF5 CST13P LDC1P AC007272.3 PFN1P10 MGAM2 AC092835.2 CTD-2576F9.1 RP11-141C7.2 AC131097.4 AC003958.1 KRT41P
PFN1P3 RP13-210D15.9 OR2C3 FAM90A26 PRM2 FXYD6-FXYD2 RP11-748H22.1 CFAP99 HMGN2P7 DCAF8L2 SPEM1 RP11-903H12.5 PLGLB2 PDZK1P1 AC007875.2 LMAN1L KIZ CTD-2179L22.1 ALG1L2 RP11-142L4.3 FGF4 CTD-2134P3.2 AC138744.2 OR14A2 RP5-972B16.2
CEP164P1 RP11-577N1.2 ZBTB32 CXorf49 CXorf49B CTB-161M19.2 MYOD1 RP11-100G15.10 RP11-407P15.1 RP11-236F9.2 ULK4P1 KCNJ10 RP11-513O17.1 ACSM5P1 CEACAM8 RDH5 RP11-15B24.3 MYLK4 SLC47A2 ANKRD18DP SCAMP1 SOCS5P4 RP13-210D15.4 LILRA3 LA16C-306E5.2
RP11-392E22.5 RP11-444E17.6 RP11-574K11.31 TTC23 BOD1L2 RP11-605P22.1 C1QTNF9B RP11-119D9.4 HBZ DES SLC25A24P2 SYNJ2BP RP11-146B14.1 CMTM2 RP11-340E6.1 SMURF2P1 CTD-2302A16.2 DBF4B ROCK1 RP11-248C1.3 REP15 RNASE2 MT1DP KLRA1P ADGRG3
